Organism: Homo sapiens
Source: Gene Ontology annotations
Aspect: biological process
Evidence codes: IEA electronic annotation; IMP mutant phenotype

Genes annotated directly (11):
- CAPZA1 (capping actin protein of muscle Z-line subunit alpha 1): involved in, IMP PMID:22891260
- CDC42 (cell division cycle 42): involved in, IMP PMID:22891260
- CDH1 (cadherin 1): involved in, IEA
- CLDN19 (claudin 19): involved in, IMP (occurs in retinal pigment epithelial cell) PMID:27593915
- CLDN3 (claudin 3): involved in, IMP (occurs in retinal pigment epithelial cell) PMID:27593915
- GRHL2 (grainyhead like transcription factor 2): involved in, IMP PMID:25152456
- MYO9A (myosin IXA): involved in, IMP PMID:22891260
- OPHN1 (oligophrenin 1): involved in, IMP PMID:22891260
- RHOA (ras homolog family member A): involved in, IMP PMID:22891260
- SH3BP1 (SH3 domain binding protein 1): involved in, IMP PMID:22891260
- VMP1 (vacuole membrane protein 1): involved in, IMP PMID:17724469

Further genes annotated to more specific terms (256):
SHANK2, FLOT1, THY1, JAM3, MPDZ, SORBS1, KIRREL3, EFHC2, CDH26, ARHGEF7, GPHN, NPAS4, FLRT3, GJB2, PIP5K1A, NPHS1, ITGA2, PLXNB1, OCLN, DSCAM, DLC1, GJD3, NLGN4Y, PCDHB10, GABRA1,
PKP1, LIM2, PCDHB2, MAP1B, BCR, POF1B, DAG1, WNT5A, DBNL, CDH17, ACTN3, CDH22, NPTX1, ADGRF1, IL1RAPL1, CDH13, NRXN2, ADD2, PCDHB11, NRXN1, ACTN1, OCEL1, CDH3, LRRC4, GRID2,
CDH5, EFNB2, ITGA6, ADGRL3, JUP, MPP7, ARL2, PCLO, NR1H4, HIPK1, GJB1, PKP4, TJP1, WDR1, MARVELD3, THSD1, RAB13, POU4F1, GABRB3, TLN2, PTPRO, DNM3, GPM6A, MICALL2, SLITRK1,
CD9, CDH20, SRGAP2, ACTG1, ESAM, TLN1, PDCD6IP, CRKL, CLDN11, SLC39A9, CDHR3, ABI2, ADGRL2, ILDR1, CTTN, PLEC, TBCD, LAMA3, DST, CDH24, SKP1, CLDN6, ERBB4, PTPRD, SRGAP2C,
TRIP6, CLDN1, SMAD7, CDH15, ZDHHC2, DSG3, ECT2, CDH7, SPOCK2, SDK2, FBF1, CLSTN2, FGF13, GABRA6, WNT7A, VSIG10, LGI2, CDH6, LSR, FERMT2, EGFLAM, PLXNB3, FZD1, FZD5, LRP4,
NLGN1, PLXND1, GJA4, PATJ, PCDHB4, RYK, CNTN5, EPHB2, FARP1, GABRA5, PKN2, MYCBP2, PCDHB3, RCC2, GABRG2, GABRG1, DLG1, GJB6, PCDHB9, TAOK2, DSG2, CDH9, NTNG2, GABRA4, CDH12,
PRKCA, AMOT, GRIA1, CDH19, EPB41L3, C1QL2, PARD3, PLXNA2, GJC1, WNT3A, GJA1, GABRB2, CLDN9, PCDHB14, AKAP5, PLXNA4, BSN, CDK5, PLXNB2, NRCAM, CDH18, CDH11, FSCN1, PLXNC1, PIP5K1C,
PAK2, CORO2B, CSMD2, COL17A1, SDK1, CADM1, TESK2, ITGB4, NLGN3, PCDHB5, PCDH17, SHANK3, DRD1, CTNNB1, C1QL3, PTPRK, CDH2, ACTB, FER, RAB29, FRMPD2, UGT8, BDNF, GABRG3, PARD6B,
PCDHB13, DVL1, CNTNAP1, FLCN, GABRE, CDH4, CLDN5, PEAK1, NLGN4X, NRXN3, MARVELD2, PCDHB16, PLXNA3, STRN, GABRA3, CDH10, CLSTN3, ACHE, PKP3, CTNNA1, MAPT, ANK2, ACTN2, DSG1, PLXNA1,
CRK, SRC, FBXO45, DRD2, NLGN2, GJA5, RHOD, CDH8, CBLN4, PTEN, ZDHHC12, RHOC, LAMC1, PCDHB6, WHAMM, CLDN18, FN1, RELN, GABRA2, ZNF703, APC, PECAM1, TRPV4, VCL, DNER,
RAMP2, HAPLN4, AFDN, PKP2, SLITRK6, TSPAN11

GO term: cell junction assembly
A cellular process that results in the aggregation, arrangement and bonding together of a set of components to form a cell junction.
Identifier: GO:0034329
Parent terms: is a cellular component assembly; is a cell junction organization
Child terms with annotated genes: cell-cell junction assembly (111); cell-substrate junction assembly (33); synapse assembly (121)
